HAND2 (heart and neural crest derivatives expressed 2) (part 3 of 3)
Homo sapiens, GTRD 20.06

Method: at least one ChIP-seq meta-cluster of the factor in the promoter, -1000 to +100 bp from the transcription start site

Bound genes, continued:
DNAJA2-DT, RAB26, RERG, TGFB3, SH3BP1, DNTTIP1, ENSG00000260927, FBXL7, LINC02069, GOLPH3L, NRDC, PVT1, ZBTB11-AS1, NMD3, UBL4A, GPX1, CCDC88A, PRR16, CAPN10-DT, EVI5L, TRPC6P1, LIMK1, GPT2, TOB1-AS1, ENSG00000271349,
TMEM218, RNU6-920P, GTSE1, GLYR1, ELOVL6, OLFML3, CRELD1, LOC105375781, PRRX1, MYPN, ZBTB37, TSPAN19, CYB561, AC068790.4, CD63-AS1, MTERF2, APBA2, LRP10, P2RX4, TRAJ28, TIMM9, RABGAP1L-DT, SEC61A1, SLC22A16, SERPINE1,
ENSG00000249673, ITIH4, FAM13C, METAP2, MIR1286, DCLRE1B, LINC03122, PCIF1, SP7, ENSG00000260443, SERINC2, TP53I11, ZNF670-ZNF695, ENSG00000246889, GPR19, G6PC3, SC5D, ECSIT, TPRXL, IL34, GALT, ENSG00000231251, ZXDC, RTL1, CUL1,
WARS1, KIFC3, ZNF687, AC010327.5, NFIA, TCIRG1, LINC02833, ZNF140, FAM13A, ARHGAP31-AS1, MICU1, ENSG00000229088, ILF3-DT, ALG2, MT-ND3, POLDIP3, PRAME, AC016405.2, TRAJ50, ENSG00000215237, KRT19P2, NUP93, MAP3K14, AL353708.1, DGKD,
TGDS, POP4, PQBP1, MAOA, MIR27A, ENSG00000225513, AQP6, DERL2, LRRC4C, ENSG00000259555, AC092800.1, LOC101927259, PRKCE, LRRC63, CSMD2, ENSG00000257135, MAN2B2, YPEL5, MIR1206, CHMP5, UNC5D, ZNF608, AL353803.4, HMGCL, AC127521.1,
PGBD2, AC134312.1, BEX5, AC005540.1, LOC101927588, STK40, AC022509.4, RANBP1, ENSG00000280129, NRSN2, IGLON5, MSANTD3, AC246785.3, RANGAP1, PC, ENSG00000248537, ZNF780B, C4orf33, ENSG00000244153, CDH1, RNF175, SLC25A10, SRP72P2, AP000892.1, DEPP1,
DDAH2, MDS2, STRA6, AC124067.1, ENSG00000199218, CMTR1, SLC4A2, LSAMP, TAF4, RNY1, ASB2, FRMD5, LINC01730, AF111167.1, C14orf93, LIPA, LINC01875, ENSG00000251535, ZNF513, WDR13, C2orf92, PTBP1, POLR1E, LOC124904137, PIP4K2B,
PAM, PHYH, TIPE1, B4GALT5, RALGAPA2, SLC6A17, GAS1RR, TPST1, VDAC1, DMD, TAMALIN, APOBEC2, LINC01962, TRD-AS1, LGI4, NFE2L1, ISL1, ENSG00000279166, NUBP1, MTMR2, SECISBP2, EDA, PIN1, KCTD3, ATP6V0CP3,
LINC-PINT, LINC00856, NDST3, LRP5, HNRNPLL, NLRP1, RNF38, TAFA5, TMEM45A, EED, TMEM51, PLBD2, LOXHD1, LINC01753, ENSG00000219532, P3R3URF-PIK3R3, MPHOSPH8, FMNL1, SAPCD2, SF3B6, ENSG00000281311, ENSG00000228624, ENSG00000273015, SLC25A34, SLC18A1,
ENSG00000249112, CTBP2, ENSG00000255439, GART, RNU1-80P, SAP130, ENSG00000253567, PGA3, ENSG00000267145, AC105390.1, MELTF-AS1, ANKMY1, TAF13, BANP, MAP3K2-DT, LOC105374971, INSYN2B, MINCR, PEX5, LGI1, UCP2, METTL4, LINC01886, AC027088.2, CDK12,
AC004870.4, GRIA2, AC079385.3, MIR3180-5, AC017104.1, TDRKH-AS1, LVRN, CNTNAP2, ENSG00000279799, CYP2E1, EPB41L5, RAD51B, GLUL, GABRG1, AC013480.1, ATOSA, ENSG00000283472, ENSG00000237601, UPK3B, NEMF, HERPUD1, AKR1C4, ENSG00000282502, ENSG00000269514, AC136777.1,
SIX2, MIR6775, KIFAP3, ENSG00000237854, CNNM2, ENSG00000159712, PSAP, UBASH3B, PARP2, AC093639.1, ENSG00000230140, GABRP, MATN2, ITGAD, ASPSCR1, ICE2, ATP6V1B1, LINC02018, AC093249.2, WDPCP, LINC02997, TYRP1, LOC101928796, ENSG00000255236, NSUN3,
DMGDH, SQLE, ZBED5-AS1, EIF4H, RASIP1, ENDOG, DDX54, FERMT2, STAT1, AL442128.2, AC007993.2, FAH, TRIO, IGHJ4, NNT, SGK3, ENSG00000201640, DCDC1, LNPEP, CACNB3, GRIK5, POP7, TTC12, TOX, ADCY7,
PDK3, ZNF48, NUP43, RNF19A, CFAP65-AS1, AL139384.2, BAG1, SVOP, ENSG00000179141, UPF3A, AC007463.1, LTBP3, EVL, SLC38A4-AS1, MED26, ENSG00000229666, DNAI4, AC132938.1, MYL12A, WEE1, RNVU1-2, RN7SKP82, MYT1L, RGS3, ASTE1,
ZDHHC14, HCST, PHLDB1, CAMSAP1, AL035701.1, LOC107984851, RBMS3, COX6B2, RGS16, AP000350.6, NPPA, ASXL2, L3MBTL2, ENSG00000283619, LINC02259, SCD5, CRY2, CATSPER2P1, ZNF605, FAM240C, RNF150, PNPLA8, TBC1D25, UBR3, PPM1K-DT,
ENSG00000281162, ENSG00000283156, NR1H2, ENSG00000235497, MIR1245B, TRAJ56, ZNF217, AJ009632.1, ENSG00000249786, OSBPL7, SEC14L1, ENSG00000258529, EPOR, ENSG00000266844, AP000233.1, BRICD5, AC010196.1, AC095057.2, GMPPA, LINC00051, EPB41L3, PRR14, ALDH7A1, DDX23, CDH24,
TMIE, STUM, SARAF, GATB, SGIP1, RPL7L1P8, MCM4, TNS1, TRBV6-5, PTPN4, MIR4487, NCF4-AS1, SLC25A19, ENSG00000250910, ENSG00000258399, P4HA2, GLRX3, GPNMB, UBE3D, SKIDA1, RBM27-POU4F3, BCR, GTF2I-AS1, ENSG00000229519, FZD8,
ZNF845, ATRX, RNVU1-15, ENSG00000227938, AC009133.2, ENSG00000230658, NLN, KXD1, UBA6, TSSC4, AKAP13, ZNF212, CPXM1, FLT1, AC105150.1, AC068831.6, HNRNPD, DNAJC1, ATP6V1G2-DDX39B, ZNF213, RAD52, RAPGEF3, CLIP4, DPAGT1, ENSG00000246263,
PMEL, COQ9, TRIM27, MRPL24, PFAS, RAPGEF1, EHD3, ENSG00000236953, LOC124901122, HACE1, ACSL6, MIRLET7IHG, MIR4428, LINC03008, AC105924.1, MAST4, TANC1, MYO7A, ATXN7L2, KBTBD11-OT1, EFCAB11, MTMR4, NRG1, AL135818.2, H3P19,
AL353613.1, HSPG2, TRIL, ENSG00000227854, SH2D4B, VHL, TRPM4, CYP2U1, PHACTR4, ENSG00000251304, AP005202.1, TOMM70, LOXL2-AS1, AC068295.1, TPGS1, KCND3-IT1, AC007849.1, ENSG00000250929, C5orf63, IARS1, NOD2, PHIP, CHLSN, CISD3, HAND1,
NCOR2, PHF21B, ENSG00000251011, RD3, ENSG00000237118, PDLIM1P2, BEND3, LNX1, TPD52L1, MT-TL1, HLCS, ARV1, CDIPTOSP, NAXD, FN3K, LOC102724877, YAE1-DT, RNF212, MFN2, PNRC2, RGS8, PCMT1, CCDC159, LY6S-AS1, TOR3A,
FIRRE, LRRTM3, AP001363.2, SNX6, PDIA5, DKC1, ENSG00000228721, MAPRE2, TRIM41, PIAS3, MAN2A2, GORASP2, AL592431.2, SGK1, LINC03041, AC008164.1, ENOPH1, MIR17HG, LYPD6B, ENSG00000233797, ENSG00000256077, RNF121, RUFY3, LOC105369329, LOC105371773,
GTPBP1, ENSG00000279036, NF1, ADCK1, ENSG00000278324, ATP10D, ENSG00000224988, FCHSD2, ACBD4, ADAMTS1, AMN1-AS1, AC019118.2, LNCATV, BAX, MGAT2, LRRIQ3, FAM163A, SNX4, BMP7, ENSG00000217862, INTS9, ENSG00000260624, MIDEAS, RFESD, SH3TC2-DT,
ENSG00000167807, P2RY12, POT1, ENSG00000232722, ZNF56P, RN7SKP43, TAFAZZIN, TMEM223, MED25, C15orf62, SLC12A3, NDUFS2, PYROXD2, MIR3120, NGLY1, GRHL2, DNM3, AL138916.1, SRBD1, MAPK10, ENSG00000272752, YIF1B, LINC02790, NAA20, AL137246.2,
FMN2, APBA1, NIBAN3, TM4SF4, CLK3, HIPK1, DAB2IP, MARCHF4, MSL3, ALDH1A3, MYLK3, RNU6-461P, KAZALD1, C20orf144, ARL4A, DYRK4, ENSG00000275634, RASSF4, CC2D2A, BOLA1, ANKRD13B, RPL21P122, AC010319.3, ZNF568, AC009093.4,
ZDHHC12, ENTPD5, SLC25A36, SLC9B1, DIAPH1, AC124069.1, AC024084.1, ENSG00000279161, AC113391.2, CAMSAP2, PCDHAC2, ENSG00000177822, NFAT5, AC064805.1, TNRC6B, BCAT2, RNVU1-26, ZNF436, CENPBD1P, KCNQ2, MED10, DNAAF1, ENSG00000279746, BAK1, TERF1,
CABLES2, CCDC33, AL358933.1, SYNCRIP, LINC01629, EMC2, PGD, LRRN4, RNA5SP152, SNORA70C, ENSG00000228174, ANPEP, MEMO1P4, DNAJC25, PTPRM, SLC25A3, ZNF653, SHMT1, ENSG00000151327, CSNK1D, SQLE-DT, BCL3, LINC03033, ENSG00000253981, AC012055.1,
NDC1, SCN3B, MYO18A, ZNF432, MOB4, HAUS8, CERS5, ENGASE, ENSG00000226843, TEDC2-AS1, TYRO3, DKK4, IQSEC3P3, NTPCR, RNU6-296P, CIBAR1, CGGBP1, AMT, ENSG00000241690, PSEN1, ENSG00000271853, Z95114.4, LINC02225, FBXO28, KLK2,
LOC124902828, NATD1, RP9P, PABPN1, ENSG00000223436, ENSG00000258571, HEATR1, PDLIM3, KIZ, TRIP10, GALNT16, LINC00960, RALGDS, FAM107A, AKIRIN1, KLF6, ENSG00000232044, HJURP, ENSG00000267278, ENSG00000263873, SMAD7, PTPN18, SERPINI1, NFE2L1-DT, MARCHF10,
PHOX2B, LOC105376429, KLHL28, MIR6124, ACOT7, JRK, APBB2, ENSG00000255968, GNRHR2, CDYL, RAB6A, AC025370.1, RTN1, CIBAR1-DT, SUB1, LRRN2, SLC6A19, GNPDA1, SH2B3, ANKRD11, UNC13D, LIN7B, AC022884.1, ENSG00000263252, PART1,
RNF217, ABCB6, LARGE1, ARHGAP1, ENSG00000237276, MRPL33, RNU7-105P, LINC01567, OAS1, PLEKHG5, KRTAP5-AS1, SNORA61, HNRNPU, ENSG00000280365, CBLN2, GIHCG, BAHCC1, SLC27A3, MIR5588, SH3TC1, XAF1, PDZD7, TPRKB, DOK4, TMEM105,
MCCC1, ATP1A3, MYO7B, EML1, MIR4304, MID1IP1, PIM3, KLHDC4, MIR181A2HG, SEPTIN7, LINC00469, TNFAIP2, DKK2, ERRFI1, GANAB, TMEM95, ACTR1B, AC144833.1, TSKU, POLD1, TMEM79, DELE1, ZNF654, ACTG1, ISLR,
RRP9, NOL11, INTS10, AL158152.2, CEP97, MLLT1, AC127496.4, DNAAF4, IER2, CATSPERE, KIF25, PEAR1, ZNF225, ENSG00000278860, METTL8, PER1, ATF6, HID1, WIPI2, GSTO3P, CIAPIN1, ENSG00000230630, NHSL2, ENC1, BBS9,
ANGEL1, SLC7A2, RYK, CACNA2D1, ENSG00000231294, TXNRD3NB, ENSG00000272921, IGF1R, TRAK1, PXYLP1, AL583722.3, ENSG00000256950, TSC22D2, HIST1H3B, RNU6-494P, ODAD1, ENSG00000251537, CAPN10, AC012065.1, STXBP1, CEP192, ZNF512, DDR2, ITPR2, DCPH1,
CD37, HMGCR, TIGD4, COPS7B, TOP3A, ENSG00000270975, ADPRM, MKNK2, DPYSL3, RNF122, GGA1, ENSG00000234261, APOBEC3C, ENSG00000260498, TNNT2, ERI1, POLR3G, PTPRO, COMMD10, ENSG00000217078, RN7SKP196, SIDT2, CCDC14, ENSG00000271855, STON1-GTF2A1L,
EYA1, AC078802.1, LAMA5-AS1, IFTAP, ENSG00000258072, CLDN15, ENSG00000254262, COL5A1, KHK, AC124276.1, LINC02240, INSR, RIMS1, PPP2R5C, PRELID3A, LMF1-AS1, SNX32, LINC02509, BCOR, SLC4A8, TCF7L2, DNAAF5, MAPK8, IL17D, PDIA4,
ENSG00000268744, MCM8, TGM1, PPCDC, MARCHF2, LINC01553, ISL2, HPGD, LINC01625, ENSG00000260729, LOC100420990, SPTLC2, SVOPL, RPIA, NCAPG2, TBCEL, EPIC1, POU2F2, SLC10A4, ENSG00000264174, NKX2-3, MAP3K12, ENSG00000215440, ERLIN2, TGFB2,
LRIG1, VASN, AP001596.1, AC126696.1, SNORA50C, ENSG00000234397, AL928654.2, ENTREP2, ENSG00000268804, RPL23AP11, ENSG00000139323, ATP8B1-AS1, CYYR1-AS1, KLF10, FA2H, AL136376.1, RN7SL749P, MEN1, CTNNA1, FUT1, MECOM, FAM219A, NR1D1, AL354733.2, MIR1915HG,
ENSG00000261423, UBA6-DT, KCNIP4, GPRC5A, RNY4P18, EFCAB12, CASC18, WDR43, RNF14, SRRM3, LOC124904546, LINC01192, ENSG00000275387, CAMK2A, HTR3B, RANBP2, LOC124906209, FBXO34, MPP2, PYGO1, MTTP, XPNPEP1, AL355803.1, ALDH1L2, CSRNP3,
AVPI1, ETS1, MTUS1, C8orf76, MED4, MRPL50, ENSG00000283228, B4GALT2, ENSG00000182621, CRKL, CLASP2, ENSG00000232046, DMXL1, TECTB, IFNGR1, GTF2F1, UPF3B, SSR1, AP003717.1, PIN1-DT, HAPLN1, ENSG00000278977, PITRM1, CYTH2, FPGT,
ATP2B4, CCDC182, RN7SL371P, ZC3H12C, USP36, ENSG00000280607, RMDN3, MRPS6, RN7SKP253, GPRIN3, STK4, ZMYM5, MIR765, AC022395.1, H1-2, AC018635.2, AC004837.2, FGD4, ENSG00000229944, GRIK1-AS3, ENSG00000269473, NSG2, KDM1A, ENSG00000258675, AC013726.1,
VPS33B-DT, AL157944.1, MSI2, ZNF321P, SMG5, HSD17B12, TARS1, ENSG00000215154, KCTD16, OLFML2B, FHL2, SNORA13, ID2-AS1, CKS1B, AOAH-IT1, SRP9, PKD2L2, MIR4759, MYLIP, HAPSTR1, ENSG00000267519, RGS2, AC008622.2, AGPAT4-IT1, STARD4,
ENSG00000236816, CCNH, SLC33A1, TRAJ57, ZNF28, SIX5, ABCA4, ISL1-DT, CTTN, VEPH1, LINC02391, GRINA, SLC12A2, PRKAG3, AC027031.2, LINC01623, NUDT18, SPG11, SFI1, ENSG00000242147, OTOF, PGAP4, C9orf50, VWA5B1, HPX,
CDH3-AS1, ASAP2, POGLUT1, EFCAB14, OGG1, PNISR, FAM133A, ENSG00000233806, LOC105377134, KCTD19, DST, ENSG00000214301, ACADSB, CENPU, PRMT5, XXYLT1, ZNF407-AS1, ALCAM, NDUFAB1, ABHD17A, SRRM2, LARP1, ARMC1, NFKBIL1, ENSG00000279362,
PRPF39, ZNF737, AL049812.2, LOC101927661, DNAI1, ETFB, SMYD3, ABHD18, TMEM161B, ENSG00000203546, LOC101929494, CLDN14-AS1, MILIP, MIR5087, SLC9A1, MLLT10, OBI1-AS1, SVEP1, PLK3, ENSG00000234789, PEX12, ENSG00000253232, LRRC8C, HOXC-AS1, HDLBP,
ZNF768, XPOT, MIR7-2, NAA60, CCNB1, HPS6, CREG2, C6orf89, CDRT4, TTC8, CCDC81, RPL6P25, TCEA2, SMDT1, PRRT2, ENSG00000261431, MIR7973-2, SH3D19, AHNAK, ENSG00000267173, LINC00473, AC073323.1, ENSG00000251291, ENSG00000279427, RTL9,
CCDC146-AS1, SMARCD2, ACTR3, ENSG00000225193, LINC02633, DCAF4, TIMP2, ZNF132, RRP7A, TRAJ14, AL118558.3, TBL1XR1, LINC02532, WSCD2, LINC01902, ENSG00000253819, HIVEP3, DNASE1, MIR130AHG, BACC1, SKIC2, ENSG00000226355, RAB11FIP1, ENSG00000279491, PFKFB2,
SMG1, PRPSAP2, CCNY, IL19, AC009292.2, AC053503.5, C7orf33, ENSG00000234871, TMEM72, ENSG00000254336, FRMPD2, PGRMC2, AP002383.2, SRRM2-AS1, NUTM1, DCX, PSMA6, TGM4, PHKG2, BLOC1S6, TPP1, PTCH1, ZNF224, FAM120AOS, AL049840.5,
HIGD1C, MTERF1, CD276, RAC2, AC084211.1, MIR3660, AP2S1, AC020891.2, AC114489.1, ZNF736, PACRGL, ENSG00000279113, EPRS1, LINC01359, AFMID, LINC02002, PRSS3, MRPS24, ENSG00000216624, TMC6, HIGD1A, DVL1, RNF145, INSIG2, ZSWIM3,
AC079313.2, MPC2, SPAG4, EXO1, ADGRB3, PPP1R3C, FLRT3, GNB1, MPV17L2, ENSG00000234337, DCTD, GJC3, NFATC4, ZNF225-AS1, CLSTN3, ZNF285, NACAP2, PRCD, ZNF79, LINC00870, ARAP1, FFAR2, RAB2A, CHRM1-AS1, SNHG21,
SYT4, MIR616, MIR9-3HG, ATP11A, CCNL1, ENSG00000264659, LINC03099, VAMP2, ENSG00000236437, ATF7IP, HIBADH, LOC124904048, TRIM36, ENSG00000257900, AC105275.1, UTP14A, COXFA4, HM13-AS1, ENSG00000271888, TRMT2A, SEC22B, CCDC157, OTUD6B-AS1, TRIM2, TMEM119,
NEU4, SLC8A3, KHDRBS1, GRM2, AP002768.1, DENND4B, NUP42, ESRRB, SREBF1, VPS37A, ST3GAL4, AC002511.1, PAQR5-DT, ADGRL2, DIAPH1-AS1, H1-0, PTPRH, CD9, STK10, ZNF431, RPS16, GULP1, ELFN1-AS1, TGFB1I1, SF3A3,
ATG7, GSAP, XPNPEP2, LINC02945, GSTT4, HEG1, PRMT5-DT, CD302, R3HDM2-DT, MIR4470, ARHGAP27, LGSN, SYNGR1, DDX3X, MAN2C1, WNT5A-AS1, MEAK7, TTC39C-AS1, ZC4H2, STARD13, FBXO15, TTC3, FN1, SUSD3, MT-ND4,
ENSG00000280893, PROS1, ENSG00000230570, ENSG00000233578, AC074194.1, SGTB, COL25A1, TMEM63B, SBNO2, SPSB4, CHN1, ENSG00000280311, CCDC183, SUN1, SPEG, CACNB4, AC145207.7, PARVA, CDH13, SLC39A13-AS1, SLC22A11, AKAP9, PNPLA6, PLPBP, PEMT,
AL049569.1, ENSG00000175779, PJA1, AC026785.3, LOC105378289, LARP1B, HSPB6, TRIB2, KRABD5, DNAJB6, KCNH4, LOC124903255, AASDHPPT, CACNA1D, CFAP107, DGUOK, LARGE2, SORCS1, MRPS2, OAZ1, COX5A, CARD19, TRIM24, PTBP2, EAPP,
SULF2, IRF6, BTBD2, KIAA1671, PRR13, RSBN1, LOC101927993, AC010776.3, ENSG00000213077, AC107905.1, AC005828.3, MIR7702, PGM5P3-AS1, COMMD6, RNU5E-1, TMED8, KDM5B, PSMD1, TCOF1, LOC105379327, RNPC3P1, ST3GAL6, SNORA74, MAEA, VAV3,
SEMA5A, KYAT1, SOS1, CYTOR, HTR3A, MPRIP, SMARCB1, ALPK2-AS1, NHSL3, SULT1C4, DNAH6, FCF1P3, AC026202.2, ENPP6, GAL3ST3, PLCG1, LINC02709, AL157762.1, PCLO, RHOBTB2, MIR4310, CAMSAP3, LACTB, FALEC, LINC02150,
PIGQ, RNY1P9, HTT, ZNF652, SLC12A9-AS1, AC010163.1, LASP1, INSM2, ABHD2, AF131215.2, B4GALT3, LINC01825, POPDC2, MTHFR, HSPA1B, ENSG00000231079, TRAPPC9, KLF4, LINC02226, STMN3, APOBEC3B-AS1, C3orf86P, ENSG00000254427, GINS4, L3HYPDH,
SEMA3C, NBEA, ENSG00000277108, ENSG00000273299, NAPEPLD, STXBP5, LINC01074, PLOD3, MT-TY, ADAMTS18, DGKI, ENSG00000236790, DNAJC27-AS1, SCIRT, NAE1, TPPP3, MYCN, SOX7, HS3ST2, PLD3, NEK11, PTPN23-DT, RAD51D, AC087292.1, CENPT,
MAPK1IP1L, ITFG1, PTCD1, ENSG00000231188, CDK2AP1, ADD3-AS1, TMX4, LINC01550, RNU6-1106P, TRAJ20, VPS26BP1, FAN1, DAP-DT, EDIL3, CKAP5, UBAC2, BDH1, ENSG00000258793, TRBV6-7, SCN7A, AC068594.1, TAFA4, FOXN2, PLEKHA5, NDUFV1-DT,
RPS20, ENSG00000236347, SMU1, CYB561D1, MMP15, B4GALT4, AL023806.1, BUD23, LOC105379109, CLCN2, ICAM2, ZMIZ1-AS1, ZNF320, SZRD1, ENSG00000255872, SLC41A3, KCNA3, HPS4, EHHADH, DHFR2, EDEM1, STMND1, NADK, FBXW2, U4,
PKD1, LINC02090, RFK, RNU4-55P, ENSG00000275666, KHSRP, CAPN14, EXOC6B, LOC105371597, CYP11A1, ZNF813, CELSR2, UBE2O, ST20-MTHFS, SNX9, RN7SL292P, ENSG00000204403, LINC01686, SNX17, PCDH9, ARMH1, AC005332.1, H2BC12, RNU4-92P, LINC00327,
AC105429.1, MIR8088, ZNF891, ITGA3, FAM161B, WDR45B, PBX1, AC008543.5, CDK5RAP3, ODC1, UBE2D3, AC246787.2, TOM1L2, MAP4K2, ENSG00000249085, MIR3143, ZNF362, RAD23B, SMYD3-AS1, GLI2, ZNF423, ANKRD50, MIR505, MFF-DT, UBXN6,
TJP2, AC023137.1, LCN1, GADD45A, ENSG00000267452, URB1, BABAM2, ACHE, SLC25A40, ENSG00000257839, TBC1D16, NEFL, SETBP1, UBALD2, TMEM208, ERLN, ENSG00000156273, ENSG00000272931, GALNT15, PPM1A, TSR2, LINC02236, DNAAF4-CCPG1, MIR5008, ENSG00000258694,
INPP5J, MIS12, AC011450.1, PSEN2, MIR4435-2HG, AC010487.3, ANKS6, VAT1, CIMIP1, SMOC2, DRC8, ZFP69B, DHDDS, ENSG00000216775, NAXE, RFPL4AP4, RN7SKP276, PPHLN1, RAB3D, ABHD17C, ACTR1A, COQ6, NHLRC4, BACH2, LOC124902568,
ACTA1, APOBEC3D, RBM34, PRPF39-DT, CCDC77, FAM186A, PIEZO1, SMNDC1, SKIC8, ASIP, ADAMTSL5, LINC02541, VOPP1, CPS1, R3HDM2, IGKV1-27, DBNL, ECI1, AC135050.4, HCG25, IGHJ2P, ADD3, CSNK1G3, AKAP8, AL592114.3,
DCAF16, ZRANB2, DET1, SLC37A3, TSKU-AS1, ESYT1, CCDC134, RAB37, ADGRA2, C11orf24, P2RX3, CCDC32, NOL4, OGT, TMEM130, USB1, PLXNA2, SLC25A28, YWHAG, LAMA3, PLCL2, PDE2A, ZNF334, KIAA1217, AL512357.1,
CRIP1, WNT10A, AL359764.1, RAB33A, ENSG00000248925, TBXAS1, NFKBIA, AL772337.2, PRTFDC1, PBX3, ENSG00000258186, TMT1A, LOC100128059, ENSG00000206828, BCAS3, AL355095.1, ENSG00000267280, PDZD2, USP38, COPS7A, FBXL5, CDK5RAP2, AC111152.2, B3GALT5-AS1, NT5C,
CABIN1, CHRM5, BDKRB2, MORN1, LDHA, PTRH2, AC074286.1, PNP, SPTSSB, ENSG00000234814, ELAPOR2, LIMA1, RORA-AS1, YLPM1, AC097713.1, TIAM2, BEGAIN, LOC646012, NIM1K, AC090527.3, SLC31A1, FGF21, POC1A, FAM228B, KLHL25,
YAF2, AC092354.1, B2M, AC034102.6, RGMA, HSD17B14, SCMH1, CFAP91, ENSG00000279742, FAM3A, AC109471.1, SPRYD3, ZNF823, HSD52, ENSG00000274664, SHMT2, RN7SL665P, TRIP4, ATF7IP2, RN7SKP192, KIF22, SCARNA2, C3orf38, TMEM108, KLHL5,
ATG4B, ESR2, PPM1G, AMN1, ZSCAN16-AS1, VSNL1, RNU6-67P, ENSG00000268870, ST3GAL3-AS1, NOCT, UBR1, ISLR2, HEATR5A-DT, NME6, HAVCR2, CCPG1, ENSG00000238018, BRD7, RFX3, PDCD10, TEF, LINC01495, ENSG00000259370, YKT6, EXTL3,
LPP, FAM181B, CTDSPL, RESF1, PTGR3, CPEB4, TEDC1, KRABD3, AKTIP, ELAVL2, AC113398.2, AIFM3, PCOLCE, SORD, KIAA0319, REXO2, PANK3, ENSG00000265794, BOD1, ENSG00000234699, TCAF1, TMEM92-AS1, RTN3, DNAH9, RAB5A,
GPC5, PRICKLE2, MAPKBP1, ENSG00000235363, LOC107986837, RNA5SP275, ENSG00000202360, EEPD1, EHD1, CFDP1, XRCC5, MAML1, HERC2, AC109597.2, ENSG00000227589, MAP3K11, MINPP1, RNU7-63P, LDHB, LNC-LBCS, RPL23AP94, FRMPD1, TUSC3, HOOK2, TUBB2B,
CPT1C, STAG3L3, RNASE4, NTMT1, ENSG00000273269, RNA5SP28, GHRHR, DPY19L3-DT, SS18L1, L3MBTL1, TTC7A, ATP6V0E2, STIM1, AC074011.1, YOD1, VEGFA, TRAJ32, RHOB, DHTKD1, CPNE5, AC024614.2, SRRM4, SLC25A13, CCKAR, AL031186.1,
GRHL1, ENSG00000251244, ENSG00000235513, SSH1, ENSG00000272894, SLC16A7, RAP2C, AC008764.6, NFYC, LINC02965, ADCY10, PRMT2IP, CNGA1, NEAT1, AC007950.2, AL591848.3, LMAN2L, SOCS5, CEP120, AL365295.1, AC078850.2, VLDLR-AS1, RWDD4, RALA, AC090607.5,
PRKD3-DT, LINC00877, WDR3, EFCAB13, ADAR, SF3B4, EIF3H, ACOT11, GUF1, LOC101928782, PUM2, TUSC1, AC023906.3, UBR5, STRADB, FAM110B, SLC27A1, ZNF519, LINC01973, SIKE1, ZNF138, CDKN1A, AC023403.1, ZNF182, WNT5B,
TBL2, F7, TMEM42, MATCAP2, TIA1, SUCO, SRP68, AL645608.2, FADS2, IGHJ3, MYO1B, C1D, ENSG00000243300, LRRC37A5P, FBXL12, ZNF792, SRGAP3, ENSG00000224093, GGCX, ARL6, AC027801.3, CITED2, MYLK4, ENSG00000257730, IMMT,
ENSG00000234894, PCGF2, LINC00665, AP003174.1, DBH, ENSG00000279387, DCAF7, DLC1, LMNB2, ENSG00000279259, GNG2, GVINP1, EGFR, ELAVL4, ENSG00000253866, BRF1, SH3RF1, AKAP1, ENSG00000233396, LPCAT2, LOC105372441, H3C9P, SLC39A14, ARID1B, MBLAC2,
AL353801.3, SMARCD3, EP400, CIMIP2C, HEATR4, STXBP4, PPP2R1B, ZNF730, ZNRF3-AS1, ENSG00000218226, ENSG00000259251, RABEPK, LINC00365, ENSG00000228201, MIR346, ENSG00000258754, ENSG00000250654, NRCAM, PSD, SAMD15, B3GNT8, WDR89, ENSG00000235994, MALT1, C1QTNF1,
C11orf91, SYBU, PDE6B, RPA3
